Organism: Homo sapiens
Source: Harmonizome dataset GO Biological Process Annotations 2025
Set type: biological process
Association: gene-biological process associations from curated gene annotations
Measurement: association by literature curation

Genes (12):
- ANXA3 (annexin A3)
- DNASE1 (deoxyribonuclease 1)
- DNASE1L3 (deoxyribonuclease 1L3)
- FCER1G (Fc epsilon receptor Ig)
- LILRA2 (leukocyte immunoglobulin like receptor A2)
- STXBP2 (syntaxin binding protein 2)
- STXBP3 (syntaxin binding protein 3)
- SYK (spleen associated tyrosine kinase)
- TYROBP (transmembrane immune signaling adaptor TYROBP)
- VAMP2 (vesicle associated membrane protein 2)
- VAMP7 (vesicle associated membrane protein 7)
- VAMP8 (vesicle associated membrane protein 8)

Set: neutrophil activation involved in immune response
The change in morphology and behavior of a neutrophil resulting from exposure to a cytokine, chemokine, cellular ligand, or soluble factor, leading to the initiation or perpetuation of an immune response. (Gene Ontology, GO_0002283)
Link: http://amigo.geneontology.org/amigo/term/GO:0002283
